SNX8 (Homo sapiens): relations recorded in MSigDB transcription factor motif sets

SNX8 has its expression controlled by ARNT; MYC; STAT6.